Relations of Homo sapiens LINC00898 in curated interaction databases, through Pathway Commons

LINC00898 interacts with VIRMA (BioGRID) [PMID 29507755].